telomere assembly (GO:0032202)
Homo sapiens, miEAA, GO Annotations indirect mature

microRNAs (27):
hsa-miR-134-5p hsa-miR-4762-5p hsa-miR-548e-5p hsa-miR-8066 hsa-miR-6820-3p hsa-miR-5011-5p hsa-miR-3164 hsa-miR-33a-3p hsa-miR-6835-3p hsa-miR-1277-5p hsa-miR-4999-3p hsa-miR-603 hsa-miR-362-3p hsa-miR-190a-3p hsa-miR-223-5p hsa-miR-8068 hsa-miR-3118 hsa-miR-329-3p hsa-miR-26b-5p hsa-miR-3149 hsa-miR-3941 hsa-miR-24-3p hsa-miR-4501 hsa-miR-410-3p hsa-miR-511-3p
hsa-miR-8485 hsa-miR-6867-5p
